Organism: Saccharomyces cerevisiae
Source: YeastEnrichr library GO Molecular Function 2018
Set type: genes annotated to a Gene Ontology molecular function

Genes (12):
BUD27 MED4 MED7 MED8 NUT2 RGR1 SIN3 SRB4 SRB5 SRB7 SSN2 SWI6

Set: RNA polymerase II transcription cofactor activity (GO:0001104)
